microRNA set: chr1 13050667 13067335
Species: Arabidopsis thaliana
Database: miEAA, miRBase Cluster precursor

microRNAs (2):
ath-MIR773a, ath-MIR773b
